Set: PMC8858629-CTM2-12-e702-s004.xlsx-CSPC DN-gene
Species: Homo sapiens
Database: Enrichr library Rummagene signatures
Study: PMC8858629
Set type: gene sets mined from supplementary tables of open-access papers
Resource: https://rummagene.com/

Labelled down (99):
A2M ACSF2 ACTG1 ARF4 ATP5MC2 BDH2 BEX3 BGN CCN1 CCN2 CD99 CDKN1C CHAD CLEC3A CNMD COL11A1 COL11A2 COL1A2 COL2A1 COL8A1 COL9A1 COL9A2 COL9A3 COMMD6 CPXM1
CPXM2 CRISPLD1 CST3 CTHRC1 CTSF CYTL1 EID1 ELN ELOB FAM204A FBLN7 GABARAP HAPLN1 HMGN3 ID3 IL11RA IRF1 ITM2A ITM2C JUN LAPTM4A MAGED2 MATN3 MEST MGP
MIA MMP2 MT1X MT2A NAA38 NDUFB1 OSTC PCOLCE PFN1 PPDPF PPIB PPIC PRDX4 RPL12 RPL29 RPL32 RPL34 RPL35A RPL5 RPL6 RPS10 RPS12 RPS15A RPS21 RPS23
RPS24 RPS26 RPS26P11 RPS28 RPS4X RPS8 RSRP1 S100B SERF2 SERPINA5 SNORC SPARC SPINT2 SRPX2 TIMP4 TMEM14B TMEM14C TMEM14DP TMEM14EP TSC22D3 TSPAN6 VIT VKORC1 ZFP36
